Organism: Bos taurus
Source: Gene Ontology annotations
Aspect: cellular component
Evidence codes: IBA biological aspect of ancestor; IEA electronic annotation

Genes annotated directly (1):
- E1B705: is active in, IBA | located in, IEA

Further genes annotated to more specific terms (15):
AP1G2 AP1S1 AP4B1 CLBA1 AP1M2 SLC18A3 AP1S2 CLTB AP1M1 AP1G1 SYNRG AP2B1 CLTA AP1S3 CLTC

GO term: trans-Golgi network transport vesicle membrane
The lipid bilayer surrounding a vesicle transporting substances between the trans-Golgi network and other parts of the cell.
Identifier: GO:0012510
Synonyms: TGN transport vesicle membrane; trans-Golgi network constitutive secretory pathway transport vesicle membrane
Parent terms: is a transport vesicle membrane; is a Golgi-associated vesicle membrane; is a clathrin-coated vesicle membrane; part of trans-Golgi network transport vesicle
Child terms with annotated genes: clathrin coat of trans-Golgi network vesicle (14); cytoplasmic side of trans-Golgi network transport vesicle membrane (1)
